DEMECLOCYCLINE HYDROCHLORIDE
Homo sapiens, DSigDB

Evidence: ChEMBL activity

Targets (4):
- BAZ2B (bromodomain adjacent to zinc finger domain 2B): Potency 10000.0 nM
- EHMT2 (euchromatic histone lysine methyltransferase 2): Potency 7943.3 nM
- KDM4A (lysine demethylase 4A): Potency 25118.9 nM
- POLB (DNA polymerase beta): Potency 8912.5 nM
